# ADP-specific glucokinase activity

Organism: Bos taurus
Source: Gene Ontology annotations
Aspect: molecular function
Evidence codes: IBA biological aspect of ancestor; IEA electronic annotation

Catalysis of the reaction: ADP + D-glucose = AMP + D-glucose 6-phosphate.

Genes annotated directly (1):
- ADPGK (ADP dependent glucokinase): enables, IEA; IBA

Identifier: GO:0043843
Parent terms: is a kinase activity; is a phosphotransferase activity, alcohol group as acceptor
